# mir-10

Organism: Homo sapiens
Source: miEAA, miRBase Family precursor

microRNAs (8):
hsa-mir-125b-1 hsa-mir-10b hsa-mir-125a hsa-mir-125b-2 hsa-mir-99b hsa-mir-99a hsa-mir-10a hsa-mir-100
